Organism: Homo sapiens
Source: ChEA3 tissue library, skin
Content: genes co-expressed with the factor in samples of this tissue

Co-expressed genes (300):
KRT20 UNCX POU4F3 CTD-2012B7.1 USH1C ATOH1 SCGN USH2A NHLH1 HEPACAM2 NEUROD6 SEZ6L INSM1 RP5-875O13.7 TMEM74 RP11-93O17.1 GM2AP1 MYO15A ESRRG REXO1L8P AF228730.13 GPR6 AKAIN1 RP4-669B10.6 UBE2MP1
TMEM132E NSG2 SLC6A3 IGLCOR22-2 SYN2 VN1R34P RCC2P5 HPCA TP73 ENTPD8 CTD-3187F8.12 MTATP6P20 CBFA2T3 GRAMD4P1 KCNH6 RP11-478B11.2 CD5L RP11-272P10.3 TRBV25OR9-2 RCC2P3 RP11-49P4.7 CRYBA2 GEMIN8P3 TRBV24OR9-2 PCP4
DUSP5P2 NRXN1 PPP3R2 KRTAP10-13P SPIC RXFP3 ATP2B3 CIMIP2C GFI1 CCER2 RPL5P16 KCNH7 CNTN2 DACH1 DNTT RP11-667M19.5 RBFOX1 GRIN3A TSNAX-DISC1 NKX2-2 CPLX2 CNR1 SLIT1 XKR7 GABRD
AVIL MTND3P10 GCNT1P2 C10orf120 SYT13 ELAVL4 GUSBP8 RP11-352B15.5 RP11-147B8.1 DCX TLX3 RIMBP2 LACTBL1 CTC-490E21.12 ADAM11 CDH23 SPPL2B NEFL FMO8P ACTL6B ATP2B2 CLEC18C IQSEC3 RP11-514O12.4 FOXN4
RP11-112J1.3 TAC3 MTCL3 CTC-447K7.1 RAP1GAP ANP32CP RLIMP2 CCNL1 YBX2P1 TMEM25 GON4L KCNT1 CFAP251 KCND2 SLC4A1 CDK5R2 RP11-101E5.7 RP11-365D9.1 CICP5 C1QL2 KIF19 RP11-289I10.2 ISLR2 MLNR PITPNM2
RP11-463C8.4 GRIN1 NLRP9P1 CACNA1B TSSK1A INSRR PAX2 TMEM179 SPTBN4 NEFM FEM1A GNAO1 DPP10 MYT1 CHGA RP11-546B8.6 LINC03052 TRAV40 RP11-566K19.9 RP6-60B16.1 RP1-57E3.1 GRXCR1 VN1R76P RP5-1033H2.1 MARK2P10
VDAC2P4 PRAMEF18 GPR156 GSG1L2 CTC-523E23.10 ODF1 SEZ6 CTD-2151A2.2 RP11-718L23.1 MTND1P28 OR13C3 SLC25A15P3 H2AB2 HES6 GKN3P CHRNB2 FRG2EP BRD9P2 RP3-400B16.2 RP11-486E2.1 IL2 CTD-2525I3.8 RP11-326L9.2 FCGR2A GOLGA8UP
RPSAP48 RP11-424M22.1 GTF3AP1 RP11-788M5.3 CBX3P9 KCNC1 BARHL1 TMBIM7P CATSPER4 PSMA8 CHCHD2P9 AC114783.1 KCNH2 KCNQ4 KAAG1 NXF5 SYT9 KRABD5P1 RP11-335L23.2 RP11-528A10.1 RP11-121C6.4 MTCO1P31 WBP1 SKOR1 OTOF
CELA2B CCAR1 CBFA2T2 RP11-248E9.7 CTC-457E21.4 GPR88 KCTD9P6 RBMX CH507-42P11.1 PPIAP31 RCC2P6 CXXC4 SRRM5 C2orf78 RP11-38O23.4 RP11-701H24.9 NDUFV3 NEXMIF FOXJ1 ZSWIM5P1 CTB-88F18.4 RP3-450M14.1 VDAC1P8 AC009487.6 PHACTR1
RPL12P9 PRPH CHRNA3 HIGD1AP5 OR7E90P UNC79 ASCL1 ASB15 RPF2P1 NPHP4 RP11-780M14.1 SLC35D3 SETP22 LRRC38 GCGR SLITRK1 ONECUT2 DCANP1 MED15P6 IGSF21 CSH1 MS4A12 OLIG3 DTX1 SALL4P7
LRTM2 STK25P1 CDKAL1 NOP56 AC097533.1 KCNA6 GNL3 RP11-420O16.2 SEMA3E RP5-837I24.1 CPLX1 SPATA31D3 ACTG1P4 RP11-214K3.5 RP11-550A18.1 SLC25A1P1 DIS3L2P1 CPLX3 RP11-216M21.8 SLC8A2 MAP7D2 BEST3 PKDREJ MYO10 GADD45G
IGBP1P1 CICP26 RP11-183E9.2 OR5K2 AL021546.6 PKIB CTC-338M12.13 RP11-456J20.1 ASXL3 TRPM2 DISP3 IMPDH1P11 PCSK2 TRIM74 HS6ST1P1 RP13-122B23.9 CTD-2049O17.1 RP4-785G19.2 HEPACAM CADM1 SCG3 COL9A2 AC016700.4 ECEL1 DMRTB1

Transcription factor: LHX3 (LIM homeobox 3)
